Gene list: glucose import (GO:0046323)
Species: Drosophila melanogaster
Database: FlyEnrichr library GO Biological Process 2018
Set type: genes annotated to a Gene Ontology biological process

Genes (20):
- Tret1-1 (Trehalose transporter 1-1)
- CG14606 (uncharacterized protein)
- sut4 (sugar transporter 4)
- CG1208 (uncharacterized protein)
- CG8249 (uncharacterized protein)
- CG31100 (uncharacterized protein)
- CG33282 (uncharacterized protein)
- Glut3 (Glucose transporter type 3)
- CG1213 (uncharacterized protein)
- CG8837 (uncharacterized protein)
- CG14605 (uncharacterized protein)
- CG4607 (uncharacterized protein)
- CG15408 (uncharacterized protein)
- CG3285 (uncharacterized protein)
- pippin (pippin)
- CG15406 (uncharacterized protein)
- Tret1-2 (Trehalose transporter 1-2)
- CG33281 (uncharacterized protein)
- CG6484 (uncharacterized protein)
- nebu (nebulosa)
